Gene set: TUBB6
Species: Homo sapiens
Database: Harmonizome dataset Pathway Commons Protein-Protein Interactions
Description: tubulin, beta 6 class V.  (NCBI Entrez Gene Database, 84617)
Link: http://www.ncbi.nlm.nih.gov/gene/84617
Set type: interacting protein
Association: protein-protein associations from low-throughput or high-throughput protein-protein interaction data
Measurement: association by data aggregation

Genes (1534):
TMEM33, RAE1, PHF20, TARS2, MCM7, S100A2, RBBP4, DENND3, H2AC7, SAV1, MAP2K2, AIFM1, RAC1, PRKCB, HSPA1B, EIF4A1, KRT2, ATP5MG, CAPN1, AP2B1, APOE, TUBB4B, OTUD4, DHX9, CACYBP,
AP2S1, PRKAR1B, NUP205, DIAPH1, LDHA, USP9X, TRAP1, TUBB, RAG1, TFAM, PSMA7, NQO1, CYB5R3, GTF3C3, ST6GALNAC6, SLC25A11, CYB5B, HUWE1, BRWD1, KRT5, SRSF9, SSBP1, ATP6V1B2, LRPPRC, LATS2,
CTR9, HBG2, RPL31, OXCT1, LDHB, SLC25A33, TUBB3, PPP3R1, HSPG2, ATP5F1D, PSMG1, CD81, RPS6, NDUFS3, EIF2S1, RBFA, CAPRIN1, SYNCRIP, MTRF1, TBL1XR1, PHGDH, M6PR, SEC23B, PCBP1, TDG,
PSMB3, KRT18, RCN2, DHRS4, TK1, CSNK2B, XKRX, MCM3, ROCK2, RPL10A, CFAP91, RPS17, MACROH2A1, GFPT1, NAP1L1, CAB39, DNAJA4, KRTCAP2, USP36, PSME3, EIF4G2, NAPG, LTN1, AK2, POLDIP2,
TNKS, SLC25A4, PPP6R2, ZBTB18, RPL36A, USP48, CKB, ARPC3, TIMM23, ACLY, TAGLN2, ANAPC1, MAN1B1, SERPINH1, DIAPH2, RPL14, FKBP8, ESYT2, CALD1, RUVBL1, SPATA24, SF3B3, SNU13, ABCA9, KRT16,
CSE1L, FEN1, PADI2, PA2G4, SNRPF, DDX1, MPP1, SMC4, TRIM28, VARS1, YWHAH, PRDX3, BUB1, DSP, MGME1, GAPDH, PRPS1, PDCD5, PDLIM5, FAU, NPR1, PSMC1, NTPCR, TFRC, TRIM21,
FOXK2, KDELR2, ITGB1, ACTR3, RPL15, ATXN10, MACF1, PPP2R1A, GUK1, ACTR2, ALDH18A1, AIMP2, HOXA10, GTF3C1, ACTC1, RBM4, EPC1, PRPF8, SHC1, PPP2CA, BICRA, SGPL1, YWHAQ, KPNA2, RALGAPA1,
RPS8, EIF3D, DRC4, TCP11L1, SLC7A5, CAPNS1, CBL, NHP2, PHF5A, DNMT1, ZNF354B, ATP5ME, RPL35, H2AZ2, HADHB, MACROD1, CLSTN1, COXFA4, ATAD3A, LRBA, P4HA2, RPL32, TNS2, HSPA4L, SRI,
KMT5C, RBMX, STAT2, FUS, NOP56, PAFAH1B2, NUCB2, SFPQ, DAB2, ERP44, AHCY, FLOT2, LSM3, BPTF, RAC2, EEF1AKMT3, LPCAT2, TUBB4A, DNAJB1, ASNS, HTR7, DYNC1LI1, ZNF586, MAD2L1, TPM3,
RPS4X, SMTN, NAIP, ILF2, TXN, MYH9, PSMA2, AHCYL1, YES1, GANAB, ASPH, SRSF2, PIK3R3, GID8, PLOD1, PRDX2, KANK2, STON2, NPTX2, FBXO6, SUMO2, SQOR, PSAT1, BRD10, RACK1,
ECH1, UBR4, HSPH1, NAV3, FAM27E3, STXBP3, PRRC2A, CHD4, BAG6, MYBBP1A, HCFC2, MICOS13, RBM14, FAM162A, ETV3, SPTBN1, SDCBP, KRT1, CELF2, FDFT1, CPLX1, CDIPT, PLOD2, NUP188, HSPA9,
FANCI, IQGAP2, RAB3C, RAB21, CLTA, SRXN1, MAGEB10, ERBIN, RANBP9, CCT7, EIF2S3, SLC5A3, TRABD2A, PSMB7, CPVL, HTRA2, AFDN, PCP4, U2AF2, MATR3, RPS16, SLC25A1, PCMT1, ZZEF1, HIGD1A,
CENPV, CPSF2, PPP2R5E, H2BC14, RPL28, ARHGEF2, SV2A, SDHB, BZW2, LDHAL6A, USP10, HIRA, CEPT1, TARDBP, PFKP, RAVER1, OPHN1, DNAJB12, DDX21, MYL4, ITGAV, ZNF740, C1QBP, ADRM1, RFT1,
ZW10, HBG1, CKMT1A, MAIP1, ABCE1, GTF3C5, RPS7, PHB1, GNB3, ATP5F1B, SVOPL, AGPAT1, VPS26A, CALM1, AIFM2, HSP90AA1, MACC1, SEC16A, AARS1, RPS25, TUBB1, SNAP23, NDUFA2, IL16, VCAM1,
KHSRP, MAGED1, HEATR1, RPL6, EDC4, VPS35, ATP1A1, CAPZA1, TMPRSS11A, ARF5, SLC25A3, UBL5, MTA1, KARS1, DHX58, EIF3F, RPL7, TOMM34, GSK3B, SGO2, AJAP1, AURKB, CUL3, HNRNPK, SLC25A18,
FAM186B, CALU, RCC1, TKT, H2BC7, WDR6, MAT2A, IQCB1, SPRTN, RSU1, MLLT11, OLA1, HSPA8, PPP1CB, RPL24, CLTB, DNAJA3, PSMA3, ABHD12, MAP7D1, NUDT3, EIF3A, H2AC4, SNRPD3, TNFRSF18,
IQGAP3, ANLN, ADAMTS20, KRT19, COMT, TLN1, NEFM, RPS18, LGALS1, CIRBP, HBE1, IMMT, TPI1, AP4B1, NUP214, FAM86B2, RCC2, ALPK3, KMT2A, SRPRB, FRMPD4, ACAT1, XRCC6, POLR1C, PGRMC1,
PEX5, SNRNP70, PEX16, IST1, STXBP4, TUBA4B, DACT1, SPTLC1, MUC3A, TWF2, CNBP, CNOT4, UBE2NL, ITSN2, EEF1D, MED12L, PSMC5, DDX17, CLEC11A, UBE2K, MRPL13, PRPS2, ATP5PF, STMN1, ETF1,
MYL12B, HSPBP1, RPL38, EIF5, RPL7A, RUNX1, NCOR2, PSMD3, FRMD6, H4C6, LARP1, CSMD2, FLOT1, ACACA, ZYX, SEPTIN7, HSD17B4, DARS1, CBX5, TMX1, RAP1B, FBXL16, ANXA1, ANKHD1, C10orf90,
XPO5, SLC25A5, NDUFS7, MCM2, STOM, TRAK1, PSMB1, H3-3A, SLC1A5, MCTP2, FERMT3, PPP1CC, SHE, PES1, VAMP3, RFX7, CLNS1A, MAP3K7, NACA, HNRNPA1, ALB, PPIH, FOXK1, CNTNAP2, VPS54,
YWHAE, ARID5B, HSD17B10, KIF11, SFXN1, AFG3L2, RAB14, FUBP1, ADAMTSL4, EP400, IPO5, KLF10, RRP1B, IGF2R, LRRK2, TNPO2, RPS15, BZW1, LGALS7B, H1-1, MTA2, TUBA1B, DIRAS2, CSNK1A1, TTLL12,
ZNG1F, ST13, RTRAF, TUBA1C, GRB2, FN1, HNRNPH2, SNRNP200, METTL23, RCN1, TIMM50, EEF1B2, ELFN1, GEMIN4, PEA15, ZNRD2, FASN, DAZAP1, SF3A3, PSMC2, RPRD2, COX4I1, GART, DCTN1, BPNT1,
CCT2, CPT2, VASP, CUL7, FASTKD1, BROX, PPP2R1B, CCT3, SEC24A, SMCHD1, CLTC, UBE2V1, SCAMP3, LCP1, PDCD10, DNM1L, TRAF6, POLR2A, ZBTB40, FARSB, NAA38, ILF3, DHX15, PDIA6, GPC4,
RAB1A, CHCHD3, ARG1, GABRR1, KIF20B, CFL1, S100A7, NCOR1, RAB5C, SRP9, EIF3H, EIF5A, DUSP15, RPS27L, RPLP0, AGPS, PGAM1, RPS13, PRDX4, MRGBP, OFD1, ARL2, ALDH1B1, COX5A, ZFHX3,
GALE, NECAP2, VAPA, CLIC5, KPNB1, BOLA2, ILK, PALD1, DCAF7, PSMD12, NOS2, YAF2, GNB1L, NARS1, LAMP1, PPA2, PIK3R2, MRPL19, FUBP3, SMYD4, DNM1, DTD1, MRPS34, GMPS, SERPINA12,
UTRN, EEF1A2, DRG1, NUCLEOLIN, HK2, PSIP1, LYPLAL1, VDAC1, KIF5B, YWHAZ, FKBP4, PPP6C, SLC25A12, H2BC12L, CLIC2, STMN4, PPIA, MRPL14, TBC1D15, DCD, IL1B, TSLIG3B, ITGA5, HNRNPU, NDUFAF3,
SCO2, MCM5, RPL5, MEMO1, RPL4, SKP2, ATP6V1G2, HSPA4, CAMKMT, PELO, DYNLRB1, COPG2, SEPTIN2, PEX3, DHX16, CAPZB, PPP5C, NPC1L1, SNX3, CDC26, RRBP1, GCN1, EPS15, IQGAP1, HSPE1,
YBX1, RAB10, CHCHD6, MRPS23, SYN2, IGSF8, TGM2, SH3BGRL2, MATN4, TUBA1A, BAHCC1, NUP93, MSN, PTRH2, UBTF, EIF4A3, LSM12, CCT6A, HNRNPH1, PHF6, ATP5F1C, VAMP8, IMPDH2, PREX2, EBNA1BP2,
FLNC, TARS1, PNP, H2AZ1, S100A11, PAFAH1B3, SNRPA, MBD3, IRAK1, GSTK1, MMS19, PPP6R3, SSR3, MCM6, ARFGAP1, SLC25A19, LMAN2, MYO1C, SLC37A4, AKAP8L, GNAI3, PGK1, HNRNPH3, STK4, HNRNPR,
EFTUD2, AGK, EIF3K, TMPO, TIAL1, CPSF6, RPS3, IPO4, QKI, TIMMDC1, PCP4L1, SMARCA4, MAPRE1, PEX14, EIF4G1, ACSM3, PGAM5, PNMA2, NAT10, SHANK2, SULT1A1, H2AC1, IRS4, SEC11C, SLC25A21,
STK3, PRPF19, ACP1, POLG, AGFG1, DDX24, HIRIP3, CCM2L, ESD, ALYREF, EHHADH, FANCD2, EXOSC1, PDCD6IP, PYCR1, H2BC11, SF1, ACOT13, SAMD9L, CAP1, HSPB1, C3, YWHAB, MAP1A, RPS19,
FLG2, THBS1, SMARCA5, PI4KA, MAP3K5, G3BP1, PEX2, PUM1, SRSF6, ERLIN2, DDX3Y, BIN1, STAT3, TP53, ABCB1, PDLIM4, RAB35, DYNC2H1, RBFOX2, RPSA, ATP2A2, NUP155, KALRN, TCERG1, PPP2R2A,
RPL18, TEX2, CYP2U1, PDS5B, SIPA1L3, ITGA11, RAP2B, ADNP, PFN1, ARHGEF1, RPS11, EXOC1, ANKRD17, STT3A, ERLIN1, NPM1, GOLGA7, NOMO2, TIPRL, SPG7, NCBP1, COPE, CKAP5, COX17, MAP4,
AUP1, PCYOX1, PGRMC2, ESYT1, DYNLL1, SEC22B, INSM1, NOMO3, GSTO1, ANGPT2, MAX, DAD1, MAP1B, PATJ, CSNK2A1, PLA2G4A, SMC6, RAB7A, ABRA, STOML2, CYCS, ACOT8, ACACB, RPA1, UQCRFS1,
EPN1, SLC25A6, PTBP1, EIF3B, RPN1, IDI1, ETV6, PRRC2C, TUFM, RPP30, CDK5RAP2, SND1, SMAP2, SBNO2, FAF2, ATP1B3, NAPA, SLC39A7, DDX47, MFAP4, VIM, OSGEP, PITX2, PEX1, CNOT11,
ELOB, EPS15L1, MLF2, HSP90AB1, ENO3, PCBP2, ATP5MK, UCK2, DECR1, RAB11B, RBM10, EIF3L, VCP, DDX3X, ATP5PO, EPHX1, HBZ, HTT, GTF3C6, CLN6, MYC, SARNP, GRB10, COPB1, SRM,
LETM1, GALK1, PDHA1, BAX, CRKL, XRCC5, SUCLG1, MYLK2, BCAP31, SSR1, SUB1, TUBG2, CORO1C, POLR2C, SUPT5H, DSG1, TTC1, TUBB8, RPS9, HNRNPDL, FOXC2, RPL18A, AP2A1, CAD, UBXN6,
HNRNPAB, STAT5B, RANBP1, GNAI1, UBA52, PLEKHH1, H3-4, HSD17B12, RPS15A, PPP1CA, FLNB, CRISPLD2, CEP55, FANCM, ABCA1, ALG1, AKR7A2, NDUFAF4, MAPK1, ANAPC5, NOP58, H1-5, HNRNPA0, QDPR, TPH1,
VPS28, TNPO3, HNRNPA3, IGF2BP1, PKM, HMGB1, CALCOCO2, MAST4, RPL8, MAP3K1, PRDX6, ZC3H7B, UBAP2L, EIF4H, HYOU1, NDUFV2, RSL1D1, SNRPA1, KRT8, DDX39B, GTF2B, GAR1, IGF2BP2, SSRP1, RPS4Y1,
RAB8A, DDX6, ZNF541, NDUFA5, SYK, MSR1, IFIH1, PRKDC, YWHAG, RHBDD2, FSCN1, ACO2, ATP5F1A, ANXA2, PPP2R3B, SLC25A10, RPS14, MAGI1, CEP170, EEF1G, IGBP1, SUPT16H, ANKRD28, SAR1A, KRT10,
RPL29, RPL13, SETX, TBL2, PRR11, BAG2, H1-10, PIK3R1, TM9SF2, POLR3A, SCRIB, HNRNPUL2, MCF2L2, CLIC1, CCT8, ATP5PD, STXBP1, ALDOA, SUMO1, ARF6, MRPL16, DNAJA2, IARS1, SLIRP, EGFR,
ZNF106, CTSH, HK1, SPATA31H1, NFIL3, PPID, PEX19, UFL1, PMVK, UBA1, CYBA, HSPD1, TUBA4A, HRNR, PELP1, FYCO1, ECPAS, PSMC6, RPL26L1, WDR36, DHX30, SPAG17, ACTB, RPLP1, COPA,
EEF2, RPL13A, MYL6, SRSF1, BMP2K, XPOT, OPTN, DIMT1, MPDZ, STUB1, LYPLA1, CKM, PAFAH1B1, MRTFA, C4A, RPS24, HMGB2, H2BC13, LASP1, PSMD9, VDAC2, LMNB1, PSMB6, G6PD, RRM1,
PGD, CLU, RPL22, RPL10, RBM3, GPRASP2, HNRNPM, PTGES3, GATAD2A, ENO1, SLC16A1, LAGE3, TFG, GSTM1, KCNG3, IPO7, S100A8, DHRS7B, TECR, SDF4, PRMT1, PDHB, SYNGR1, MRPS6, SLC2A1,
CBX3, RPL27A, NUP210, CLPP, SEPTIN9, RBM12, RAN, DENND6B, TPP1, MBNL1, SET, SKP1, PDHA2, XPO1, SYNE1, HSPA5, TIMM13, UBE3B, EPRS1, SRP14, TIA1, HNRNPD, GNPAT, CCDC47, RPS5,
CDK1, TOP2A, DNAJA1, PCM1, CHP1, EIF4E, ZC3H18, CORO1B, PEX13, IGF2BP3, PEBP1, GTF3C4, EIF3E, SNRPD2, BYSL, RPA2, LUZP1, GCDH, SPTAN1, RFC4, LMNA, CHMP2A, DNAJC11, NEDD8, FBL,
FAM117B, RPL21, MIF, PIN1, GEMIN5, UTP18, RFC3, RPL11, DHRS7, ANKRD52, SNX19, RPN2, HNRNPUL1, PSMD13, PSMD2, NDUFA9, EIF3I, SNRPB, SLC3A2, POLR2H, PDAP1, HADHA, RBBP7, ACTN4, GLRX3,
TNPO1, PSMB5, HBA2, UBE2N, RPL19, DNM2, HACD3, NDUFS1, TTC9C, RPL36, MARS1, RUVBL2, AKR1C1, LRRC59, RBM39, SUCLG2, KRT6A, VAMP2, DLD, COX6C, RNH1, TMED2, DDAH1, TMED10, RAB1B,
TRRAP, STAT1, ACTBL2, SEC24C, RUNX2, CROCC, CHAF1B, MAG, NRDC, ARL8A, NONO, TUBB2B, RAD23A, MYO1D, CPNE1, MTHFD1, RTCB, NDUFA13, HIP1R, PSMA4, SLC25A13, FBXO2, CANX, BUB3, PPIL1,
CAND1, RPS20, PHB2, RPS23, CSF1, LZTR1, PALS1, PCNA, CAVIN3, ABCD3, GP1BB, PPT1, UBC, PRKN, EMD, LARS1, POLR2B, MYH14, NFKB2, PRG4, LMAN1, PABPC4, NUDC, VAT1, HAX1,
HSP90B1, PSMD6, TOP1, CBFB, MYH10, NIPSNAP1, HNRNPA2B1, TRPM1, PFDN2, PSMB2, NUP98, RPL3, TUBA8, DYNC1H1, CNP, SERBP1, PABPC1, ATP5MF, AP1G1, INPPL1, UQCRC2, TRAFD1, TAF2, HIP1, CLPX,
RPL26, RADX, UBE2L3, FAR1, CLPB, CHMP4B, KRT31, CDC42EP1, SPATA7, CPSF7, DBN1, FLNA, DNAJC7, LIMS1, RIMS2, CTSD, RAD50, LCN12, RAB11FIP5, IGHG1, PTPN11, RPL27, ELOC, CCT5, DDX5,
SDF2L1, AMOTL1, MTREX, UPF1, HNRNPC, USP39, MFHAS1, SAR1B, MIB1, CYB5R4, SIPA1, TUBB2A, AP2A2, CDV3, GPR158, EPB41, TCP1, ABCF1, DDX42, ATM, PTPN13, SMN2, ICAM1, QARS, SEC31A,
SH3RF1, KIDINS220, OBSCN, LOX, RPL23, TMEM131L, MTHFD2, JUN, DNAJB11, MDN1, GDI1, MDH1, AHNAK, FOSL2, PSMG2, SF3B1, MIDEAS, USP15, H1-4, OCIAD2, GIGYF1, VCL, DARS2, DPM1, HNRNPF,
LRP1B, CTBP1, PRPF4, KIF2C, CCT4, ANKAR, HBD, MYO18A, PPP2R5C, ZNF703, SART3, PEX10, TENM2, RPS10, SCAP, PPP2CB, NDUFA8, RALY, STX4, LONP1, POP4, HM13, PLEC, GTF2I, PSMA1,
ENDOG, P4HA1, PNKD, WDFY3, TPR, APRT, ERC2, ZMPSTE24, SSB, THOC2, HMGA1, ASB10, GSTP1, DNAH8, RAB6A, TNFRSF1A, CAMK1D, FZD10, CNOT1, AHNAK2, SACS, WIPF1, LBX2, TNR, RPL12,
GBF1, PSPC1, PSMA5, MCM4, ANP32B, PSMA6, DDX51, SLC25A22, DDB1, DHCR7, YTHDF2, BSG, DPYSL2, HOXB5, TOMM22, YARS1, EMG1, ANKRD44, UBE2C, CCDC85C, NAA15, ATXN2L, CACNA1G, SARS1, USP7,
FZR1, ARID4B, CEP290, SNRPE, TMEM205, ITGA4, HSPA6, NSUN2, APOBEC3C, DDX4, CCAR1, KIAA0319, DDOST, NUDT21, ATAD1, PPA1, DDX18, RPS3A, LNX2, SMC3, SNRPD1, SEC61A1, TIMM10, ATP6V1D, PSMD11,
WBP4, RAF1, PML, PARP1, RPL17, GEMIN2, AP2M1, UCHL1, ELAVL1, UBE2S, TOMM70, EIF3C, RPS28, SACM1L, RPLP2, PPIP5K2, FH, PRPF3, PARD3, MRPS28, RPS21, EXOC4, MDH2, QPCTL, HNRNPL,
MOB1A, SSR4, SYNJ2BP, ITGAL, RPS27, PRDX1, GLUD1, PFKL, U2AF1, EIF5B, RPS26, UQCRC1, PRMT5, ARCN1, HDAC1, MRTO4, MUC5AC, EEF1A1P5, NISCH, STIP1, SDHA, GTPBP4, RPL30, RPL23A, RPS2,
PPP6R1, ATP5PB, VTA1, CNN2, SEC61B, RARS1, MAGED2, BLVRB, CD2AP, EEF1A1, KIF12, SRSF3, UBE2M, COASY, PTPN23, FKBP5, RAB11A, TMEM109, CNTN5, CCDC124, CALB1, PUF60, PAICS, HP1BP3, MAP3K3,
DIP2B, CKAP4, OSBPL8, EEF1E1, ARPC4, PICALM, XYLT1, GDI2, CTSB
